microRNA set: Prok2
Species: Mus musculus
Database: miEAA, miRTarBase mature

microRNAs (6):
- mmu-miR-466p-3p
- mmu-miR-466c-3p
- mmu-miR-5098
- mmu-miR-376c-3p
- mmu-miR-3112-5p
- mmu-miR-466b-3p
